PD140125
Homo sapiens, Probes & Drugs

Targets (8):
- CTSV (cathepsin V): covalent
- CTSH (cathepsin H): covalent
- CTSL (cathepsin L): covalent
- CTSC (cathepsin C): covalent
- CTSB (cathepsin B): covalent
- CTSS (cathepsin S): covalent
- CTSF (cathepsin F): covalent
- CTSK (cathepsin K): covalent
